GO term: dihydropyrimidinase activity
Species: Caenorhabditis elegans
Database: Gene Ontology annotations
Description: Catalysis of the reaction: 5,6-dihydrouracil + H2O = 3-ureidopropionate.
Identifier: GO:0004157
Parent terms: is a hydrolase activity, acting on carbon-nitrogen (but not peptide) bonds, in cyclic amides
Aspect: molecular function
Evidence codes: IBA biological aspect of ancestor; IEA electronic annotation; ISS sequence or structural similarity

Genes annotated directly (3):
- unc-33 (Amidohydrolase-related domain-containing protein;Protein unc-33): enables, IBA
- dhp-2 (Dihydropyrimidinase 2): enables, IEA; IBA; ISS PMID:11167013
- dhp-1 (Dihydropyrimidinase 1): enables, IEA; IBA; ISS PMID:11167013
